SEC63
Homo sapiens, miEAA, miRTarBase mature

microRNAs (61):
- hsa-miR-1227-3p
- hsa-miR-1470
- hsa-miR-15a-5p
- hsa-miR-192-5p
- hsa-miR-19a-3p
- hsa-miR-19b-3p
- hsa-miR-203a-3p
- hsa-miR-21-5p
- hsa-miR-224-3p
- hsa-miR-296-3p
- hsa-miR-299-5p
- hsa-miR-30c-2-3p
- hsa-miR-3116
- hsa-miR-339-5p
- hsa-miR-3614-5p
- hsa-miR-3675-3p
- hsa-miR-3692-3p
- hsa-miR-4252
- hsa-miR-4287
- hsa-miR-4318
- hsa-miR-4469
- hsa-miR-4503
- hsa-miR-4528
- hsa-miR-4635
- hsa-miR-4639-5p
- hsa-miR-4662a-3p
- hsa-miR-4667-3p
- hsa-miR-4668-5p
- hsa-miR-4684-5p
- hsa-miR-4685-3p
- hsa-miR-4686
- hsa-miR-4691-5p
- hsa-miR-4768-5p
- hsa-miR-4793-3p
- hsa-miR-483-3p
- hsa-miR-5003-3p
- hsa-miR-514a-3p
- hsa-miR-514b-3p
- hsa-miR-520f-5p
- hsa-miR-522-3p
- hsa-miR-526b-5p
- hsa-miR-5680
- hsa-miR-578
- hsa-miR-6083
- hsa-miR-627-3p
- hsa-miR-6500-3p
- hsa-miR-6508-5p
- hsa-miR-6512-3p
- hsa-miR-6720-5p
- hsa-miR-6792-3p
- hsa-miR-6792-5p
- hsa-miR-6809-3p
- hsa-miR-6833-3p
- hsa-miR-6845-3p
- hsa-miR-6849-3p
- hsa-miR-6867-3p
- hsa-miR-7113-3p
- hsa-miR-766-3p
- hsa-miR-7703
- hsa-miR-7856-5p
- hsa-miR-8067
